central nervous system vasculogenesis
Canis lupus familiaris, Gene Ontology annotations

The differentiation of endothelial cells from progenitor cells during blood vessel development, and the de novo formation of blood vessels and tubes in the central nervous system. The capillary endothelial cells in the brain are specialized to form the blood-brain barrier.

Identifier: GO:0022009
Parent terms: is a vasculogenesis
Aspect: biological process
Evidence codes: IEA electronic annotation

Genes annotated directly (1):
- ENG (endoglin): involved in, IEA
